oxidoreductase activity, acting on the CH-NH2 group of donors
Caenorhabditis elegans, Gene Ontology annotations

Catalysis of an oxidation-reduction (redox) reaction in which a CH-NH2 group acts as a hydrogen or electron donor and reduces a hydrogen or electron acceptor.

Identifier: GO:0016638
Parent terms: is a oxidoreductase activity
Child terms with annotated genes: glutamate synthase activity (1); oxidoreductase activity, acting on the CH-NH2 group of donors, NAD or NADP as acceptor (3); oxidoreductase activity, acting on the CH-NH2 group of donors, oxygen as acceptor (7); oxidoreductase activity, acting on the CH-NH2 group of donors, disulfide as acceptor (1)
Aspect: molecular function
Evidence codes: IEA electronic annotation

Genes annotated directly (2):
- F57B9.1 (Putative pyridoxamine 5'-phosphate oxidase): enables, IEA
- W07E11.1 (glutamate synthase (NADH)): enables, IEA

Further genes annotated to more specific terms (9):
amx-2, daao-1, ddo-1, ddo-2, ddo-3, F17C8.9, gdh-1, gldc-1, mig-38
